Disease: Stolerman neurodevelopmental syndrome
Species: Xenopus tropicalis
Database: Alliance of Genome Resources disease annotations
Description: A syndrome that is characterized by developmental delay, often with motor and speech delay, mildly impaired intellectual development (in most patients), learning difficulties, and behavioral abnormalities, including autism spectrum disorder and that has material basis in heterozygous mutation in the KDM6B gene on chromosome 17p13.
Identifier: DOID:0081443
Synonyms: KDM6B-RELATED CONDITION; KDM6B-RELATED DISORDERS; NEDCFSA; NEDSST; Neurodevelopmental Disorder with Coarse Facies and Mild Distal Skeletal Abnormalities
Parent terms: is a syndrome; is a Facies; is a Neurodevelopmental Disorders; is a Musculoskeletal Abnormalities
Evidence codes: IEA electronic annotation

Associated genes (1):
- kdm6b (lysine (K)-specific demethylase 6B): implicated via orthology, IEA based on KDM6B (Hsa)
